Organism: Homo sapiens
Source: Gene Ontology annotations
Aspect: molecular function
Evidence codes: IDA direct assay

Genes annotated directly (7):
- MLH1 (mutL homolog 1): contributes to, IDA PMID:16403449
- PMS2 (PMS1 homolog 2, mismatch repair system component): contributes to, IDA PMID:16403449
- MCM8 (minichromosome maintenance 8 homologous recombination repair factor): enables, IDA PMID:26300262
- MCM9 (minichromosome maintenance 9 homologous recombination repair factor): enables, IDA PMID:26300262
- MUTYH (mutY DNA glycosylase): enables, IDA PMID:11801590
- ATR (ATR checkpoint kinase): enables, IDA PMID:16713580
- TREX1 (three prime repair exonuclease 1): enables, IDA PMID:16713580

GO term: MutSalpha complex binding
Binding to a MutSalpha mismatch repair complex.
Identifier: GO:0032407
Parent terms: is a mismatch repair complex binding
